Organism: Caenorhabditis elegans
Source: Alliance of Genome Resources curated wild-type expression

Genes expressed here (3):
- cye-1 (G1/S-specific cyclin-E): (Nematoda Life Stage, immunohistochemistry) PMID:12606285
- dig-1 (Mesocentin): (Nematoda Life Stage, in situ reporter) PMID:16887823
- egl-15 (Myoblast growth factor receptor egl-15;receptor protein-tyrosine kinase): (Nematoda Life Stage, immunohistochemistry) PMID:15115754

Structure: SM3R
male-specific sex myoblast, third, right, of pedigree M.vrpaa.
Identifier: WBbt:0007818
Parent terms: is a male sex myoblast
